Organism: Caenorhabditis elegans
Source: Alliance of Genome Resources curated wild-type expression

Genes expressed here (3):
- egl-18 (Putative transcription factor egl-18): (Nematoda Life Stage, in situ reporter) PMID:11532911
- elt-6 (Transcription factor elt-6): (Nematoda Life Stage, in situ reporter) PMID:11532911
- ten-1 (EGF-like domain-containing protein;Teneurin-1;Tox-GHH domain-containing protein): (Nematoda Life Stage, in situ reporter) PMID:15936327

Structure: ABplapaaaaa
embryonic cell
Identifier: WBbt:0005967
Parent terms: is a apoptotic cell; is a embryonic cell
